microRNA set: Leydig cell differentiation (GO:0033327)
Species: Rattus norvegicus
Database: miEAA, GO Annotations indirect mature

microRNAs (8):
rno-miR-34a-5p, rno-miR-34a-3p, rno-miR-93-5p, rno-miR-16-5p, rno-miR-290, rno-miR-322-5p, rno-miR-26b-5p, rno-miR-292-5p
